Sinonasal undifferentiated carcinoma
Homo sapiens, Enrichr library DisGeNET

Set type: genes associated with a disease
Resource: https://www.disgenet.org

Genes (10):
- PAX3 (paired box 3)
- ASCL1 (achaete-scute family bHLH transcription factor 1)
- MAML3 (mastermind like transcriptional coactivator 3)
- ERBB2 (erb-b2 receptor tyrosine kinase 2)
- CD99 (CD99 molecule (Xg blood group))
- EGFR (epidermal growth factor receptor)
- VEGFA (vascular endothelial growth factor A)
- IDH2 (isocitrate dehydrogenase (NADP(+)) 2)
- KIT (KIT proto-oncogene, receptor tyrosine kinase)
- NUTM1 (NUT midline carcinoma family member 1)
